Nf1 (neurofibromin 1)
Mus musculus, RegNetwork

Targets (103):
Mir1902 mmu-miR-300-3p mmu-miR-324-3p mmu-miR-654-3p Mir466j mmu-miR-208a-3p mmu-let-7c-5p mmu-miR-99a-3p mmu-miR-654-5p Mir6373 mmu-miR-130a-5p mmu-miR-154-5p mmu-miR-1199-5p mmu-miR-1957a mmu-miR-541-3p mmu-miR-499-5p mmu-miR-206-5p mmu-miR-129-5p mmu-miR-22-5p mmu-miR-376c-3p Mir5119 mmu-miR-150-3p Mir5120 mmu-miR-211-3p mmu-miR-5097
mmu-let-7c-1-3p mmu-miR-26b-3p mmu-miR-1966-5p mmu-miR-496a-5p Mir6353 Mir5125 mmu-miR-376a-3p Mir466k Mir599 mmu-miR-3079-3p mmu-miR-3110-3p mmu-miR-3087-3p mmu-miR-1199-3p mmu-miR-541-5p mmu-miR-1957b Mir719 mmu-miR-328-5p mmu-miR-126-5p mmu-miR-3572-3p mmu-miR-218-5p Mir2139 Mir3964 Mir6411 mmu-miR-126-3p mmu-miR-26b-5p
mmu-miR-377-5p Mir5118 mmu-miR-328-3p mmu-miR-1224-5p mmu-miR-3087-5p mmu-miR-130a-3p mmu-miR-3079-5p mmu-miR-208a-5p mmu-miR-3110-5p mmu-miR-499-3p mmu-miR-7a-5p mmu-miR-22-3p mmu-miR-5626-5p mmu-miR-216a-3p mmu-miR-676-5p Mir1953 Mir1971 Mir1907 mmu-miR-1965 mmu-miR-1966-3p Mir3966 Mir713 mmu-miR-150-5p mmu-miR-324-5p mmu-miR-376c-5p
Mir467h mmu-miR-206-3p mmu-miR-129-2-3p Mir721 mmu-miR-5626-3p Mir687 mmu-miR-154-3p mmu-miR-1224-3p Mir6352 mmu-miR-376b-3p mmu-miR-875-5p mmu-miR-875-3p mmu-miR-3572-5p Mir5113 mmu-miR-376b-5p Mir5135 Mir3968 mmu-miR-676-3p mmu-miR-216a-5p mmu-miR-376a-5p mmu-miR-1186b mmu-miR-99a-5p mmu-miR-300-5p mmu-miR-211-5p mmu-miR-377-3p
mmu-miR-218-2-3p mmu-miR-7a-1-3p mmu-miR-496a-3p
